# Human parechovirus 6 capsid protein VP3

Organism: Homo sapiens
Source: Enrichr library Virus-Host PPI P-HIPSTer 2020
Set type: human proteins that interact, or are predicted to interact, with a virus or viral protein
Resource: http://phipster.org/

Genes (10):
NPM1 STAT1 GRB2 BRCA1 STAT3 APP SRC ELAVL1 ATM FN1
